Chromosome 1p36 Deletion Syndrome
Homo sapiens, DisGeNET, all sources

UMLS: C1842870
Class: Disease or Syndrome

Score 0.3 or more (5):
- KCNAB2 (potassium voltage-gated channel subfamily A regulatory beta subunit 2)
- SKI (SKI proto-oncogene)
- PRDM16 (PR/SET domain 16)
- RERE (arginine-glutamic acid dipeptide repeats)
- GABRD (gamma-aminobutyric acid type A receptor subunit delta)

Score 0.1 to 0.3 (1):
CASZ1
